Gene set: EGFR Transactivation in Cancer and Non-Cancer Cells
Species: Homo sapiens
Database: Enrichr library Elsevier Pathway Collection
Set type: genes taking part in a curated pathway
Resource: http://www.transgene.ru/disease-pathways/

Genes (63):
PIK3CB, PLCB1, CXCR1, GNA13, BTC, PTGFR, F2, PTK2B, ITPR1, EPGN, EGF, GNRHR, GRPR, CXCR2, TGFA, AGTR1, MMP1, EDNRB, RAC1, LPAR2, LPAR4, SRC, CXCL8, GNRH2, ESR1,
PACSIN3, MMP9, CCND2, MMP2, NMBR, SHC1, GNAI1, GNA11, GNAQ, ADAM17, EREG, EDN1, ADAM9, AREG, GNAI2, EDNRA, LPAR3, BDKRB1, GNRH1, EGFR, SH3D19, BDKRB2, ZBTB16, ADAM12, MYC,
NMB, HTR2B, ADAMTS1, LPAR1, MMP15, GPER1, HBEGF, F2R, GRP, P2RY2, MMP7, ADAM10, BCL6
